Transcription factor: NKX21
Species: Homo sapiens
Database: ChEA3, ARCHS4 co-expression library
Content: the 300 genes whose expression follows the factor's most closely across public RNA-seq samples

Co-expressed genes (300):
SFTA3, SLC34A2, SFTPA1, MBIP, SFTPD, NAPSA, SFTPA2, TG, SFTPB, DUOX1, SFTPC, SFTA2, IYD, AGER, TSHR, FOXE1, ROS1, LHX8, DUOXA1, DLX2, DLX5, SLC22A31, ADGRF5, ABCA3, PAX8,
INPP5J, LAMP3, TPO, CYP2B7P, SLC26A7, DLL1, DLX1, CTSH, LPCAT1, SOX11, EMP2, UNC13B, SCNN1A, NPNT, SLC25A29, NDNF, LHX6, TMEM125, MUC1, CYB5A, ATP13A4, MLLT11, ATP11A, RGL3, CXCL17,
ENTREP1, MS4A15, NPC2, FMO2, PLA2G4F, AGR3, CPM, SDR16C5, CYP4B1, CACNA2D2, PLS3, RTKN2, GSTA4, FNBP1L, CGN, FOXG1, OR5S1P, GPRC5A, KRT16P2, TSPAN13, PEBP4, DLX6, MAGED4B, LMO7, RHOBTB2,
MAGED1, MPZL2, COL4A3, CAPN8, TUBB3, SCGB3A2, SOX4, WSB1, SLC26A4, JPT1, MACROH2A2, ZNF385B, YWHAQ, MARCHF6, SLCO2A1, RCN2, PIK3R3, PCDHB2, KCNJ16, KRTAP13-2, EPAS1, RND3, IGHVII-74-1, DDX5, ZFAND6,
NHSL1, PFN2, CRLF1, TMEM100, HDAC2, STMN1, CADM1, SP9, CELSR1, CEACAM6, NREP, ARL4D, MAGEL2, PGC, APLP2, MAGED4, DPYSL5, SOX6, CRMP1, IFT57, SDC4, TIA1, HMGN3, TSPAN6, RNASE1,
SRP9, SLC32A1, SUSD2, CRABP2, KLHL7, TRIM36, ATAT1, CCNJ, CTSE, AQP1, AFF2, TMSB15A, WFDC2, LMO3, STEAP4, ZCCHC12, LTBP3, PAX9, ALS2CL, SCNN1B, FOLR1, CD24, AHCYL2, CLIC6, ADAMTS7P3,
VEPH1, RAB25, PJA1, MAOA, MAP2, RUFY3, ERV3-1, ATP2C2, HSDL1, ESYT3, POU3F4, VEZT, ITGB6, ASCL1, TLE2, COL4A4, TRIM2, GSX1, SCEL, BCAM, HDAC9, TRPC6, DDAH1, TSPAN3, HOPX,
SLC26A9, BTF3L4, RO60, HMGB3, SGMS2, C4BPA, KIAA1217, SHH, EPB41L5, KRT16P1, GAD1, MTRNR2L12, ACADL, TSC22D1, SCN7A, ANKRD29, DSTN, CDC50B, CLIC5, EVPL, LRRK2, NXPH1, TUBB2B, CXADR, HS6ST2,
ZNF254, GGT3P, USP11, NRXN3, OR51A3P, PAFAH1B3, TAGLN3, TUBA1A, MECOM, ERRFI1, PTBP2, ASAH1, TBX4, SLPI, CRYZL1, ENAH, RAB1A, PDE1A, RBMS2, IFT81, PKHD1L1, PTP4A1, CTNNB1, ARHGEF38, CBX5,
CXXC4, SGCE, PRKCZ, LAMA5, NEDD4L, PLPP3, CRB1, LCN12, RAPGEF3, ADGRF1, OTOS, EPHA4, GPRASP3P1, PARM1, EID1, MAGI3, PLD3, ARMCX3, SNRPEP10, ZNF536, FLRT3, MORF4L2, SHROOM3, GDAP1, DLC1,
DRAM1, ZC2HC1A, CRIP2, CGNL1, LRRC40, CAPRIN1, MAL2, GTF2I, NHERF2, MGST1, VEGFD, PRKAR1A, ANXA3, EXOC5, SYT15, EPS8L2, ITPR3, HSBP1, SRSF5, TCAF1P1, WNT3A, GRIK3, LUC7L, BRD3, TTC3,
FXYD6, LTBP4, CCNL2, PNMA1, CLDN18, GOLGA2P7, PRR36, ZNF300, MUC15, NUDT11, CPAMD8, WNT9A, SNX25, ZNF260, ZFAND5, OCLN, CTNND1, ELF3, GKN2, INHBB, ARX, NOL4L, PCBP4, DUOX2, NCOA7
